GO term: positive regulation of humoral immune response mediated by circulating immunoglobulin
Species: Mus musculus
Database: Gene Ontology annotations
Description: Any process that activates or increases the frequency, rate, or extent of a humoral immune response mediated by circulating immunoglobulin.
Identifier: GO:0002925
Synonyms: up regulation of humoral immune response mediated by circulating immunoglobulin; up-regulation of humoral immune response mediated by circulating immunoglobulin; upregulation of humoral immune response mediated by circulating immunoglobulin
Parent terms: is a positive regulation of immunoglobulin mediated immune response; is a positive regulation of humoral immune response; is a regulation of humoral immune response mediated by circulating immunoglobulin
Regulates: positively regulates humoral immune response mediated by circulating immunoglobulin
Child terms with annotated genes: positive regulation of complement activation, classical pathway (1)
Aspect: biological process
Evidence codes: IGI genetic interaction; IMP mutant phenotype; ISO sequence orthology

Genes annotated directly (8):
- Fcer2a (Fc receptor, IgE, low affinity II, alpha polypeptide): acts upstream of or within, IMP PMID:8041705
- Gimap3 (GTPase, IMAP family member 3): involved in, ISO
- Gimap5 (GTPase, IMAP family member 5): involved in, ISO
- Hpx (hemopexin): acts upstream of or within, IMP PMID:18641331
- Lta (lymphotoxin A): acts upstream of or within, IGI with Tnf PMID:9834074
- Nod2 (nucleotide-binding oligomerization domain containing 2): acts upstream of or within, IMP PMID:15692051
- Ptprc (protein tyrosine phosphatase receptor type C): acts upstream of or within, IMP PMID:8566034
- Tnf (tumor necrosis factor): acts upstream of or within, IGI with Lta PMID:9834074

Further genes annotated to more specific terms (1):
- Trem2 (triggering receptor expressed on myeloid cells 2)
